Curated Gene Ontology annotations of one organism
Evidence codes: ISS sequence or structural similarity

dimethylpropiothetin dethiomethylase activity (molecular function, GO:0047869)
- ALMA1 (Dimethylsulfoniopropionate lyase 1): enables, ISS
- ALMA6 (Dimethylsulfoniopropionate lyase 6): enables, ISS
- ALMA3 (Dimethylsulfoniopropionate lyase 3): enables, ISS
- ALMA7 (Dimethylsulfoniopropionate lyase 7): enables, ISS
- ALMA4 (Dimethylsulfoniopropionate lyase 4): enables, ISS
- ALMA5 (Dimethylsulfoniopropionate lyase 5): enables, ISS
- ALMA2 (Dimethylsulfoniopropionate lyase 2): enables, ISS

Organism: Emiliania huxleyi CCMP1516
